oculocerebrorenal syndrome
Rattus norvegicus, Alliance of Genome Resources disease annotations

A syndrome that has material basis in mutation in the OCRL gene on chromosome Xq26 and that is characterized by hydrophthalmia, cataract, mental retardation, vitamin D-resistant rickets, amino aciduria, and reduced ammonia production by the kidney.

Identifier: DOID:1056
Synonyms: cerebro oculo renal syndrome; cerebrooculorenal syndrome; Lowe Bickel syndrome; Lowe disease; Lowe oculocerebrorenal syndrome; Lowe syndrome
Parent terms: is a X-linked recessive disease; is a syndrome; is a renal tubular transport disease; is a Metabolic Brain Diseases, Inborn; is a Amino Acid Transport Disorders, Inborn; is a Multiple Abnormalities
Child terms with annotated genes: renal hypomagnesemia 5 with ocular involvement (1)
Evidence codes: IEA electronic annotation

Associated genes (1):
- Ocrl (OCRL, inositol polyphosphate-5-phosphatase): implicated via orthology, IEA based on OCRL (Hsa), Ocrl (Mmu)

Further genes annotated to more specific terms (1):
- Cldn19 (claudin 19)
